# receptor catabolic process

Organism: Macaca mulatta
Source: Gene Ontology annotations
Aspect: biological process
Evidence codes: IBA biological aspect of ancestor; IEA electronic annotation; ISS sequence or structural similarity

The chemical reactions and pathways resulting in the breakdown of a receptor molecule, a macromolecule that undergoes combination with a hormone, neurotransmitter, drug or intracellular messenger to initiate a change in cell function.

Genes annotated directly (4):
- MVB12A (multivesicular body subunit 12A): involved in, IBA
- NEDD4 (NEDD4 E3 ubiquitin protein ligase): involved in, IBA; IEA
- NEDD4L (NEDD4 like E3 ubiquitin protein ligase): involved in, IBA
- TGFB1 (transforming growth factor beta 1): involved in, IEA; ISS

Genes annotated directly: involved in, IEA (7):
BECN1, BECN2, LGMN, PIK3R4, SH3GLB1, SMURF1, UVRAG

Further genes annotated to more specific terms (4):
GPRASP1, PCSK9, RNF43, ZNRF3

Identifier: GO:0032801
Synonyms: receptor breakdown; receptor catabolism; receptor degradation
Parent terms: is a macromolecule catabolic process; is a receptor metabolic process
Child terms with annotated genes: low-density lipoprotein particle receptor catabolic process (1); Wnt receptor catabolic process (2); G protein-coupled receptor catabolic process (2)
